GO term: response to decreased oxygen levels
Species: Gallus gallus
Database: Gene Ontology annotations
Description: Any process that results in a change in state or activity of a cell or an organism (in terms of movement, secretion, enzyme production, gene expression, etc.) as a result of a stimulus reflecting a decline in the level of oxygen.
Identifier: GO:0036293
Synonyms: response to lowered oxygen levels
Parent terms: is a response to oxygen levels
Child terms with annotated genes: response to hypoxia (80); cellular response to decreased oxygen levels (38); response to oxygen-glucose deprivation (1)
Aspect: biological process
Evidence codes: IEA electronic annotation

Genes annotated directly (1):
- NPPC (natriuretic peptide C): involved in, IEA

Further genes annotated to more specific terms (80):
- ADA (adenosine deaminase)
- AQP1 (aquaporin 1)
- REST (RE1 silencing transcription factor)
- ADO (2-aminoethanethiol dioxygenase)
- MTOR (mechanistic target of rapamycin)
- TERT (telomerase reverse transcriptase)
- CBFA2T3 (CBFA2/RUNX1 translocation partner 3)
- TGFBR2 (transforming growth factor beta receptor 2)
- ADAM17 (ADAM metallopeptidase domain 17)
- EGLN1 (egl-9 family hypoxia inducible factor 1)
- PLOD2 (procollagen-lysine,2-oxoglutarate 5-dioxygenase 2)
- MDM2 (MDM2 proto-oncogene)
- NOTCH1 (notch 1)
- UBQLN1 (ubiquilin 1)
- ADAM8 (ADAM metallopeptidase domain 8)
- HP1BP3 (heterochromatin protein 1 binding protein 3)
- BNIP3 (BCL2 interacting protein 3)
- EP300 (E1A binding protein p300)
- CXCR4 (C-X-C motif chemokine receptor 4)
- ALKBH5 (alkB, alkylation repair homolog 5 (E. coli))
- ATF2 (activating transcription factor 2)
- P4HB (prolyl 4-hydroxylase subunit beta)
- CHRNA4 (cholinergic receptor nicotinic alpha 4 subunit)
- NOS1 (nitric oxide synthase 1)
- SFRP1 (secreted frizzled related protein 1)
- TH (tyrosine hydroxylase)
- LOC101748756 (ryanodine receptor 1-like)
- VEGFA (vascular endothelial growth factor A)
- ACAA2 (acetyl-CoA acyltransferase 2)
- FAM162A (family with sequence similarity 162 member A)
- MMP7 (matrix metallopeptidase 7)
- NKX3-1 (NK3 homeobox 1)
- FAM162BL (family with sequence similarity 162 member B like)
- ARNT (aryl hydrocarbon receptor nuclear translocator)
- HIF1A (hypoxia inducible factor 1 alpha subunit)
- NDRG1 (N-myc downstream regulated 1)
- HSP90B1 (heat shock protein 90 beta family member 1)
- PLOD1 (procollagen-lysine, 2-oxoglutarate 5-dioxygenase 1)
- MMP2 (matrix metallopeptidase 2)
- TWIST1 (twist family bHLH transcription factor 1)
- CPEB2 (cytoplasmic polyadenylation element binding protein 2)
- SIRT1 (sirtuin 1)
- SIRT2 (sirtuin 2)
- TBL2 (transducin (beta)-like 2)
- ARNT2 (aryl hydrocarbon receptor nuclear translocator 2)
- SRF (serum response factor)
- RYR2 (ryanodine receptor 2)
- MYOCD (myocardin)
- CHRNB2 (cholinergic receptor nicotinic beta 2 subunit)
- COX16 (COX16, cytochrome c oxidase assembly homolog)
- TM9SF4 (transmembrane 9 superfamily member 4)
- ANGPT4 (angiopoietin 4)
- PDK1 (pyruvate dehydrogenase kinase 1)
- LIMD1 (LIM domains containing 1)
- PLEKHN1 (pleckstrin homology domain containing, family N member 1)
- ITPR1 (inositol 1,4,5-trisphosphate receptor type 1)
- TGFB3 (transforming growth factor beta 3)
- VEGFC (vascular endothelial growth factor C)
- PINK1 (PTEN induced putative kinase 1)
- MYC (v-myc avian myelocytomatosis viral oncogene homolog)
- NFE2L2 (nuclear factor, erythroid 2 like 2)
- TGFB2 (transforming growth factor beta 2)
- ITPR2 (inositol 1,4,5-trisphosphate receptor type 2)
- CHRNA7 (cholinergic receptor nicotinic alpha 7 subunit)
- EGLN3 (egl-9 family hypoxia inducible factor 3)
- LONP1 (lon peptidase 1, mitochondrial)
- FABP1 (fatty acid binding protein 1)
- OPRD1 (opioid receptor delta 1)
- WTIP (WT1 interacting protein)
- DDIT4 (DNA damage inducible transcript 4)
- GATA6 (GATA binding protein 6)
- GLTSCR2 (glioma tumor suppressor candidate region gene 2)
- LOXL2 (lysyl oxidase like 2)
- FUNDC1 (FUN14 domain containing 1)
- ASCL2 (achaete-scute family bHLH transcription factor 2)
- PGF (placental growth factor)
- KCNMA1 (potassium calcium-activated channel subfamily M alpha 1)
- RGCC (regulator of cell cycle)
- A0A8V1A7Z6
- NARFL (nuclear prelamin A recognition factor like)
